Organism: Mus musculus
Source: Alliance of Genome Resources disease annotations
Evidence codes: IEA electronic annotation

Associated genes (1):
- Gjb2 (gap junction protein, beta 2): implicated via orthology, IEA based on GJB2 (Hsa)

Disease: Vohwinkel syndrome
A syndrome characterized by severe, honeycomb-patterned palmoplantar keratosis, constrictions on the fingers and toes leading to autoamputation and mild to moderate congenital sensorineural hearing loss that has material basis in heterozygous mutation in the GJB2 gene on chromosome 13q12.11.
Identifier: DOID:0111339
Synonyms: congenital deafness with keratopachydermia and constrictions fo fingers and toes; congenital deafness with keratopachydermia and constrictions of fingers and toes; keratoderma hereditarium mutilans; KHM; mutilating keratoderma; mutilating keratoderma of Vohwinkel
Parent terms: is a autosomal dominant disease; is a sensorineural hearing loss; is a syndrome; is a palmoplantar keratosis; is a Congenital Hand Deformities; is a Multiple Abnormalities
